# MSapaaa

Organism: Caenorhabditis elegans
Source: WormBase anatomy annotations

embryonic cell

Genes expressed here (3):
- elt-6 (Transcription factor elt-6): WBPaper00004833
- egl-18 (Putative transcription factor egl-18): WBPaper00004833
- hlh-2 (Helix-loop-helix protein hlh-2): WBPaper00002826

Genes expressed here: WBPaper00040986 (13):
cdc-5L, ceh-41, dhhc-10, dpl-1, eef-1A.1, lin-26, myrf-2, nhr-49, pal-1, R144.3, saeg-2, sup-37, zip-8

Identifier: WBbt:0005857
Parent terms: is a embryonic cell
